# protein deneddylation

Organism: Macaca mulatta
Source: Gene Ontology annotations
Aspect: biological process
Evidence codes: IBA biological aspect of ancestor; IEA electronic annotation

The removal of a ubiquitin-like protein of the NEDD8 type from a protein.

Genes annotated directly (6):
- COPS2 (COP9 signalosome subunit 2): involved in, IBA
- COPS7A (COP9 signalosome subunit 7A): involved in, IBA; IEA
- COPS7B (COP9 signalosome subunit 7B): involved in, IEA; IBA
- GPS1 (G protein pathway suppressor 1): involved in, IBA; IEA
- LOC699342 (COP9 constitutive photomorphogenic homolog subunit 2 (Arabidopsis)-like): involved in, IBA
- SENP8 (SUMO peptidase family member, NEDD8 specific): involved in, IBA

Genes annotated directly: involved in, IEA (5):
COPS4, COPS8, COPS3, COPS5, COPS6

Identifier: GO:0000338
Parent terms: is a protein modification by small protein removal
